GO term: motor neuron apoptotic process
Species: Gallus gallus
Database: Gene Ontology annotations
Description: Any apoptotic process in a motor neuron, an efferent neuron that passes from the central nervous system or a ganglion toward or to a muscle and conducts an impulse that causes movement.
Identifier: GO:0097049
Synonyms: motoneuron apoptosis
Parent terms: is a neuron apoptotic process
Aspect: biological process
Evidence codes: IBA biological aspect of ancestor; IEA electronic annotation

Genes annotated directly (4):
- ATF2 (activating transcription factor 2): involved in, IEA
- FAS (Fas cell surface death receptor): involved in, IBA
- NR3C1 (nuclear receptor subfamily 3 group C member 1): involved in, IEA
- VPS54 (VPS54 subunit of GARP complex): involved in, IEA
